# ataxia telangiectasia

Organism: Mus musculus
Source: Rat Genome Database disease ontology annotations
Evidence codes: IAGP association of genotype and phenotype; IEP expression pattern; IMP mutant phenotype; ISO sequence orthology

An autosomal recessive cerebellar ataxia that is characterized by cerebellar ataxia, telangiectases, immune defects, and a predisposition to malignancy and that has material basis in homozygous or compound heterozygous mutation in the ATM gene on chromosome 11q22.

Genes annotated directly (11):
- 4930550C14Rik (RIKEN cDNA 4930550C14 gene): ISO from ClinVar PMID:100011; ISO from ClinVar PMID:10023947; ISO from ClinVar PMID:25589003; 22 more
- Bax (BCL2-associated X protein): susceptibility, ISO PMID:19898928
- Atm (ataxia telangiectasia mutated): IAGP from MouseDO; IMP PMID:19626507; ISO from OMIM; 73 more
- Ifng (interferon gamma): ISO PMID:6432389
- Msh6 (mutS homolog 6): ISO from ClinVar PMID:23621914
- Hdac4 (histone deacetylase 4): IEP PMID:22466704; ISO PMID:22466704 | treatment, ISO PMID:22466704
- Bak1 (BCL2-antagonist/killer 1): ISO PMID:19898928
- Il6 (interleukin 6): severity, ISO PMID:26851119
- Braf (B-Raf proto-oncogene, serine/threonine kinase): ISO from ClinVar PMID:16439621
- Il2 (interleukin 2): ISO PMID:6432389
- Bik (BCL2-interacting killer): susceptibility, ISO PMID:19898928

Further genes annotated to more specific terms (4):
Mre11a, Pcna, Pnkp, Pik3r5

Identifier: DOID:12704
Synonyms: AT; AT1; ataxia telangiectasia syndrome; Boder-Sedgwick syndrome; cerebello-oculocutaneous telangiectasia; Louis-Bar syndrome
Parent terms: is a autosomal recessive cerebellar ataxia; is a telangiectasis; is a primary immunodeficiency disease; is a Neurocutaneous Syndromes; is a DNA Repair-Deficiency Disorders
Child terms with annotated genes: ataxia-oculomotor apraxia 3 (1); ataxia-oculomotor apraxia 4 (1); Ataxia Telangiectasia Like Disorder (2)
